congenital anomalies of kidney and urinary tract syndrome with or without hearing loss, abnormal ears, or developmental delay
Xenopus tropicalis, Alliance of Genome Resources disease annotations

A syndrome characterized by variable congenital anomalies of the kidney and urinary tract and variable presentation of ear abnormalities, hearing loss, and global developmental delay that has material basis in heterozygous mutation in the PBX1 gene on chromosome 1q23.3 or deletion of a genomic region that includes the PBX1 gene.

Identifier: DOID:0112359
Synonyms: CAKUTHED
Parent terms: is a autosomal dominant disease; is a urinary system disease; is a syndrome; is a Multiple Abnormalities
Evidence codes: IEA electronic annotation

Associated genes (2):
- pbx1 (pre-B-cell leukemia homeobox 1): implicated via orthology, IEA based on PBX1 (Hsa), Pbx1 (Mmu)
- son (SON DNA binding protein): implicated via orthology, IEA based on SON (Hsa)
